Organism: Sus scrofa
Source: Gene Ontology annotations
Aspect: cellular component
Evidence codes: IBA biological aspect of ancestor; IEA electronic annotation

Genes annotated directly (4):
- STPG4 (sperm-tail PG-rich repeat containing 4): is active in, IBA | located in, IEA
- METTL23 (methyltransferase like 23): is active in, IEA
- RIF1 (replication timing regulatory factor 1): located in, IEA
- TET3 (tet methylcytosine dioxygenase 3): located in, IEA

GO term: male pronucleus
The pronucleus originating from the spermatozoa that was involved in fertilization.
Identifier: GO:0001940
Parent terms: is a pronucleus
